Zfp426 (zinc finger protein 426)
Mus musculus, DoRothEA, low-confidence levels D and E

Confidence scale: A (highest, curated) to E (lowest, predicted from motifs or co-expression)

Confidence E, positive mode of regulation (63):
Fcho2 Zfp37 Zfy1 Srek1ip1 Smu1 Champ1 Gprasp2 Brox Socs6 Rnf169 Tor1aip1 Atmin Tfdp2 Zfp78 Zfy2 Mettl14 Zfp354c Zik1 Zkscan5 Smcr8 1110059G10Rik Crnkl1 Phax Rmnd5a Usp51
Phactr4 Tab3 Rprd2 Blzf1 Dstyk Chd8 Zfp94 Ulk2 AW549877 Zfp329 Hectd1 Mettl16 Vps4b Zfp558 Zfp3 Atxn7l3b Zdbf2 Cdkn2aip Med1 Ireb2 Virma Eif5 Thumpd1 Zfp383 Gid8
Esco1 Fbxo28 Zscan25 Zfp39 Appbp2 Topors Slk Zscan12 Zfp65 Klhl9 Ddx6 Trip11 Sirt1
